Organism: Homo sapiens
Source: Enrichr library Jensen DISEASES
Set type: genes associated with a disease
Resource: http://diseases.jensenlab.org/

Genes (99):
ADM2, B3GNT3, BATF2, BCL2L10, BCO1, C3W5P5, CA4, CCL2, CCL3, CCL4, CCL4L1, CCL5, CCR7, CD27, CD4, CD40, CD40LG, CD69, CD79A, CD86, CD8A, CPSF4, CRP, CSF2, CXCL10,
CXCL3, CXCL8, DDX41, DHX9, EGFLAM, ERVW-1, FURIN, GZMB, H1-1, H2BC21, HAS1, HCRT, IFIH1, IFITM3, IFNA1, IFNA17, IFNAR1, IFNB1, IFNG, IL10, IL1B, IL2, IL4, IL5, IL6,
IRF3, IRF7, ISG15, ITGAE, ITGAX, ITIH4, KLK11, KRT35, LAMP1, LGALS7, LGALS7B, MAVS, MLANA, MPPH, MX1, MX2, MYD88, NAV1, NAV2, NAV3, NCR1, NHS, POLI, RALGAPA1, RANBP2,
RIGI, RRAD, RSAD2, SELL, SFTPD, SLC5A5, ST6GAL1, STAT1, TLR2, TLR3, TLR4, TLR5, TLR7, TLR8, TLR9, TMPRSS11D, TMPRSS2, TNF, TNFRSF9, TNFSF9, TRIM25, TSHZ1, VTRNA1, ZNF17

Gene list: Influenza
